Transcription factor: CTNNB1 (catenin beta 1)
Species: Homo sapiens
Database: TransmiR v3, ChIP-seq

Level 1: binding at a predicted promoter (124):
- hsa-mir-6728
- hsa-mir-1302-3
- hsa-mir-373
- hsa-mir-8075
- hsa-mir-3921
- hsa-mir-12136
- hsa-mir-10a
- hsa-mir-10401
- hsa-mir-3619
- hsa-mir-3164
- hsa-mir-10392
- hsa-mir-10397
- hsa-mir-193a
- hsa-mir-636
- hsa-mir-153-2
- hsa-mir-3919
- hsa-mir-3680-2
- hsa-mir-3612
- hsa-mir-550b-1
- hsa-mir-422a
- hsa-mir-378h
- hsa-mir-4418
- hsa-mir-7704
- hsa-mir-4302
- hsa-mir-1252
- hsa-mir-4709
- hsa-mir-4460
- hsa-mir-205
- hsa-mir-9-3
- hsa-mir-4429
- hsa-mir-8063
- hsa-mir-4744
- hsa-mir-6730
- hsa-mir-629
- hsa-mir-372
- hsa-mir-6863
- hsa-mir-548q
- hsa-mir-135a-2
- hsa-mir-5681a
- hsa-mir-4472-2
- hsa-mir-9851
- hsa-mir-4746
- hsa-mir-3648-2
- hsa-mir-3190
- hsa-mir-181d
- hsa-mir-4683
- hsa-mir-4726
- hsa-mir-3648-1
- hsa-mir-606
- hsa-mir-12125
- hsa-mir-4317
- hsa-mir-595
- hsa-mir-5582
- hsa-mir-7-3
- hsa-mir-4799
- hsa-mir-3678
- hsa-mir-4447
- hsa-mir-5704
- hsa-mir-3158-2
- hsa-mir-4737
- hsa-mir-6073
- hsa-mir-7978
- hsa-mir-6870
- hsa-mir-4734
- hsa-mir-576
- hsa-mir-2355
- hsa-mir-1263
- hsa-mir-4708
- hsa-mir-6724-3
- hsa-mir-4500
- hsa-mir-1244-4
- hsa-mir-1469
- hsa-mir-21
- hsa-mir-3529
- hsa-mir-1305
- hsa-mir-99a
- hsa-mir-125b-2
- hsa-mir-6859-2
- hsa-mir-4312
- hsa-mir-3605
- hsa-mir-8078
- hsa-mir-4455
- hsa-mir-181c
- hsa-mir-132
- hsa-mir-7845
- hsa-mir-124-2
- hsa-mir-204
- hsa-mir-4793
- hsa-mir-1227
- hsa-mir-1262
- hsa-mir-5194
- hsa-mir-615
- hsa-mir-580
- hsa-mir-371a
- hsa-mir-5004
- hsa-mir-6772
- hsa-mir-6724-1
- hsa-mir-8089
- hsa-mir-12128
- hsa-mir-6775
- hsa-mir-30a
- hsa-mir-7107
- hsa-mir-1200
- hsa-mir-4425
- hsa-mir-3666
- hsa-mir-4794
- hsa-let-7g
- hsa-mir-1271
- hsa-mir-1251
- hsa-mir-4785
- hsa-mir-10396a
- hsa-mir-550a-3
- hsa-mir-6074
- hsa-mir-550a-1
- hsa-mir-9718
- hsa-mir-3650
- hsa-mir-6789
- hsa-mir-1302-10
- hsa-let-7c
- hsa-mir-3976
- hsa-mir-1203
- hsa-mir-582
- hsa-mir-1284
- hsa-mir-548v

Level 2: binding at a promoter supported by high-throughput data (43):
- hsa-mir-6764
- hsa-mir-1253
- hsa-let-7b
- hsa-mir-4438
- hsa-mir-550a-2
- hsa-mir-302c
- hsa-mir-6766
- hsa-mir-8082
- hsa-let-7a-3
- hsa-mir-4706
- hsa-mir-933
- hsa-let-7f-2
- hsa-mir-4651
- hsa-mir-4523
- hsa-mir-4763
- hsa-mir-3119-2
- hsa-mir-5006
- hsa-mir-6512
- hsa-mir-1243
- hsa-mir-4470
- hsa-mir-98
- hsa-mir-3130-2
- hsa-mir-4506
- hsa-mir-6827
- hsa-mir-6797
- hsa-mir-4482
- hsa-mir-4485
- hsa-mir-548x
- hsa-mir-5692b
- hsa-mir-302a
- hsa-mir-6859-3
- hsa-mir-7111
- hsa-mir-302b
- hsa-mir-4461
- hsa-mir-2110
- hsa-mir-4655
- hsa-mir-367
- hsa-mir-6857
- hsa-mir-302d
- hsa-mir-591
- hsa-mir-211
- hsa-mir-4642
- hsa-mir-3944
